RAB4B (Homo sapiens): relations recorded in MSigDB transcription factor motif sets

RAB4B has its expression controlled by ELK1; GABPA; GABPB2; ITGAL; MYB; SP1; YY1.